NCOA2 (nuclear receptor coactivator 2)
Homo sapiens, ChEA3 tissue library, retina

Content: genes co-expressed with the factor in samples of this tissue

Co-expressed genes (300):
ANKRD17, NCOA1, SETD2, EPB41, AGAP1, PRKACB, SYT1, DIRAS2, DOP1A, MAP2, SLC35F1, MAP3K13, ZNF510, PLEKHM3, PCARE, CLASP1, WDR17, ZNF33A, KIF1B, KAT6A, EPB41L2, HIPK1, ANKRD33B, TRIM2, PPFIA2,
GDAP1, PCDHAC2, ZNF385B, MARCHF1, BRAF, NTNG2, PWWP2A, VPS36, ZNF34, MAGI3, SVOP, ESRRG, DENND5B, CLASP2, BLTP1, RUFY3, UNC13B, ZNF883, UBR3, ZYG11B, PPP1R9A, AKAP11, TOGARAM1, FAM161B, RORA,
ANK3, GIGYF2, PHC3, ZNF398, PROX1, JMJD1C, PTPN13, PROM1, TRAK1, MAP7, ACVR2A, ARMC8, PCLO, ARHGAP32, ARL6, GPBP1, BTBD8, ARFGEF1, CADM1, FGD4, ARID2, PEX5L, MADD, NEK4, GRAMD1B,
BICRAL, CTBP2, CADPS, CADM2, KAT2B, SEC24B, CAMTA1, EPB41L5, CILK1, SYT9, TMEM244, CNTNAP2, PHYHIPL, SLC1A7, AKAP9, CCDC191, OLFM3, PPM1A, SCAF8, SPATA6, ARHGEF11, SESN1, CASZ1, AFF2, EPHA3,
ADCY1, CRB1, TRBV26OR9-2, GABRB3, HERPUD2, DNAJC27, CHRNB2, SGIP1, ELMOD1, NRCAM, IFT88, CCDC181, ASH1L, DTX1, ALMS1, LRRC4C, KCNB2, NECAP1, PLCXD2, NR2E3, CDHR1, FBXO3, KDM5B, CAMK2B, POU2F1,
LONRF2, AMPH, KIF3A, FOXO3, WASF3, ABLIM2, AMER3, TCERG1L, LRTM2, SNAP91, ANKS1A, ASB8, ST18, BRD10, COA5, DLG2, AHI1, DNM3, EML1, ICA1L, TMEM108, CEP120, CNGA3, SSX2IP, FRY,
AP3M2, COX20, PDIK1L, FAM234B, PPM1L, MDGA2, NIN, CH17-472G23.4, TUB, SLC25A12, DNAJC18, BTRC, FAM135A, NEUROD1, CHN2, IMPG2, DPF3, MARK1, TRBV26, MTMR9, DNM1, LHFPL4, TMCC1, HEATR5B, BBS4,
VSTM2A, PAIP2B, PIKFYVE, MTMR7, PPM1E, TOMM70, ZBTB34, RAB3C, RPS27P25, DNAJC6, AVL9, CCDC177, SMAP2, TRIM23, ADCY5, KLHL8, CWF19L2, CC2D2A, FAM184A, RP11-96L14.7, TRIB2, RP11-213G2.3, MEGF11, PELI2, MYNN,
ZNF354C, TTC3P1, AMIGO1, CNTN4, TNRC6C, CPEB3, FAM76A, ASTN1, STXBP5L, RERE, TRIM9, FBXO21, MSI1, DSCAML1, FZD3, MAK, PSD, NRXN3, FAM222A, CKB, ZNF879, MREG, SAXO6, CACNA2D2, SIK3,
PDE4DIP, RLF, CHD9, RSBN1L, TMED8, UBR2, KAT6B, BPTF, RCVRN, ACSL6, GOLGB1, LRIT3, DCAF17, PHF3, TOP2B, CHD5, RALGPS2, FAM168A, B3GAT2, RNF157, KMT2E, GABRG2, NUDT3, SBF2, CAMK1D,
TPD52, ZC3H6, NBEA, AKNA, TMEM74, KCNH2, STAU2, ZNF608, MEGF10, LRIT1, WAC, BOD1L1, STRBP, RD3, PGBD5, FSD1L, RP1, ATP6V1B2, HS3ST3B1, ZFAND4, SCRN1, SMIM13, BRSK2, ZNF502, AGO4,
XPA, FRMPD1, UBN2, CNST, SLC12A6, NPAT, SEPTIN4, FAM161A, NRXN2, RP11-4K3__A.3, PLPP7, ZXDC, TBCCD1, GRIA4, BCL2L11, NRL, ARNT, EPM2A, CYTH1, CNOT6L, HMBOX1, CERKL, EML5, PCM1, NAPB
